microRNA set: DCAF7
Species: Homo sapiens
Database: miEAA, NPInter mature

microRNAs (54):
- hsa-miR-1197
- hsa-miR-1229-3p
- hsa-miR-1283
- hsa-miR-130a-3p
- hsa-miR-130b-3p
- hsa-miR-136-3p
- hsa-miR-138-1-3p
- hsa-miR-145-3p
- hsa-miR-152-3p
- hsa-miR-182-3p
- hsa-miR-187-3p
- hsa-miR-199a-5p
- hsa-miR-199b-5p
- hsa-miR-19b-1-5p
- hsa-miR-205-3p
- hsa-miR-219a-5p
- hsa-miR-221-3p
- hsa-miR-222-3p
- hsa-miR-27b-3p
- hsa-miR-301a-3p
- hsa-miR-301b-3p
- hsa-miR-302a-3p
- hsa-miR-302b-3p
- hsa-miR-302c-3p
- hsa-miR-302d-3p
- hsa-miR-302e
- hsa-miR-3126-3p
- hsa-miR-3132
- hsa-miR-3143
- hsa-miR-326
- hsa-miR-3666
- hsa-miR-372-3p
- hsa-miR-373-3p
- hsa-miR-376c-3p
- hsa-miR-382-5p
- hsa-miR-4256
- hsa-miR-4295
- hsa-miR-452-3p
- hsa-miR-454-3p
- hsa-miR-489-3p
- hsa-miR-491-3p
- hsa-miR-498-5p
- hsa-miR-5195-3p
- hsa-miR-520a-3p
- hsa-miR-520b-3p
- hsa-miR-520c-3p
- hsa-miR-520d-3p
- hsa-miR-520e-3p
- hsa-miR-589-3p
- hsa-miR-645
- hsa-miR-652-3p
- hsa-miR-664a-3p
- hsa-miR-7-2-3p
- hsa-miR-760
